dense core granule cytoskeletal transport
Gallus gallus, Gene Ontology annotations

The directed movement of dense core granules along cytoskeletal fibers, such as microtubules or actin filaments.

Identifier: GO:0099519
Synonyms: dense core vesicle cytoskeletal trafficking
Parent terms: is a vesicle cytoskeletal trafficking; is a dense core granule transport
Child terms with annotated genes: retrograde neuronal dense core vesicle transport (2)
Aspect: biological process
Evidence codes: IEA electronic annotation

Genes annotated directly (2):
- PPFIA2 (PTPRF interacting protein alpha 2): involved in, IEA
- SYT4 (synaptotagmin 4): involved in, IEA

Further genes annotated to more specific terms (2):
- KIF1B (kinesin family member 1B)
- KIF1A (kinesin family member 1A)
